RB1CC1
Homo sapiens, Harmonizome dataset Pathway Commons Protein-Protein Interactions

RB1-inducible coiled-coil 1. The protein encoded by this gene interacts with signaling pathways to coordinately regulate cell growth, cell proliferation, apoptosis, autophagy, and cell migration. This tumor suppressor also enhances retinoblastoma 1 gene expression in cancer cells. Alternative splicing results in multiple transcript variants encoding distinct isoforms. [provided by RefSeq, Nov 2009] (NCBI Entrez Gene Database, 9821)

Link: http://www.ncbi.nlm.nih.gov/gene/9821
Set type: interacting protein
Association: protein-protein associations from low-throughput or high-throughput protein-protein interaction data
Measurement: association by data aggregation

Genes (273):
SF3B2, LARS1, MAP3K15, TMEM33, ATG13, BACH1, SSBP3, OTUD4, TSR2, RANBP6, APC, STIM1, POLR1E, PCMTD2, ERCC6L, GPC4, IQCB1, SKI, NET1, DYNLL2, STIP1, HSPA1B, AASDHPPT, SKIL, HMMR,
TRAF2, TRIM21, DBNL, RBMX, PFKP, MOB4, GYS1, XRCC6, MYBBP1A, MAP3K6, KEAP1, GYS2, SNRNP48, IPO5, SETX, CAMSAP2, PTBP1, GYG1, PUF60, CROCC, H1-4, HNRNPA2B1, RPF2, PRKAA1, PLK1,
BBS9, IKBKE, MAP3K5, AXIN1, WDR82, YWHAH, IPO9, GFPT1, EIF4G2, HLTF, MAP4, FANCI, PTBP2, SACK1D, CDC37, PPP5C, KRT85, MLF2, SAFB2, ULK1, BAIAP2L1, ARHGEF17, GSK3B, ATG3, HBS1L,
FLNA, TMTC2, HADHA, CCNT1, DIAPH3, PINK1, PRH2, CSNK1E, LRRFIP2, YWHAE, WDR26, FRG1, USP10, AIMP2, SF3B1, MYH2, ATG16L1, COP1, ARHGEF2, CREB1, DNAAF4, CLASP2, CSNK1D, SAFB, RNPC3,
PIMREG, BANF1, TFCP2, WIPI2, TENT4A, NOL8, ATG7, VPS33B, MSH6, WBP2, VIPAS39, KRT33B, STIM2, EGLN3, WDR6, CTNNA1, DYRK2, PRKAG2, XPC, ZMAT5, FYTTD1, HNRNPH1, MATR3, CELF2, NEK9,
C9orf72, RRP36, PTK2B, DFFA, ELAVL1, NCOA7, RBM14, SMC1A, FLNC, FLCN, CDK19, TAF15, PLEC, HSBP1, SMCR8, ENKD1, NIPSNAP2, LAGE3, VHL, PPP2R2D, HNRNPF, USP11, TTN, CDK17, ERI2,
PHF5A, YLPM1, RALY, MAST3, TAF1, CAMSAP3, LONP2, MAP2, SACK1H, HSPB1, TARDBP, PARS2, UPF1, SUPT16H, IQGAP3, WASHC3, TBK1, NARF, SF3A1, PIK3CG, PRKDC, SH3PXD2A, GABARAP, KLHL40, AMOT,
TP53, OGT, NUDC, MAP1LC3A, PRKAB2, CALCOCO2, PYCR3, SESN2, SACS, G3BP1, GLDC, NRF1, GIPC1, RPA2, PRKAB1, CDC14A, CSNK1A1, UNC45A, RNF111, GABARAPL1, NFS1, PRPF3, XIRP1, SH3GL1, ADGRV1,
TEX15, BTBD8, TBC1D15, HADHB, MAPK3, FAM110B, ATG5, NIPSNAP1, STBD1, PRKCI, CELF1, XRCC5, PDCD7, NEDD4, PTBP3, TSC22D1, PRKAG1, FLII, RPA1, MAP1LC3C, OBSL1, HSD17B4, UBC, GLRX3, CEP170B,
MAGOH, RBM4, PCM1, MAP1LC3B, PPIH, GCN1, RBMS1, ACAD11, SNW1, FNIP1, HSP90AA1, PIK3C3, CDC42EP1, HIRA, MTDH, SQSTM1, MTA2, WDR41, APBA3, AGL, SUGP2, SCN3A, AGO2, ATG12, PLRG1,
TBKBP1, LRRC15, TRIM33, ATG4B, HNRNPUL1, ULK2, EXOC1, DYRK4, TCF20, PRKAA2, GRIA4, SRRM1, GABARAPL2, FXR2, WDFY3, PTK2, GMPPA, FMR1, CTNNB1, CCDC77, PUM1, SMARCB1, HERC1
